Organism: Homo sapiens
Source: miEAA, miRTarBase mature

microRNAs (60):
hsa-miR-106a-3p, hsa-miR-1247-3p, hsa-miR-1301-3p, hsa-miR-1304-5p, hsa-miR-148a-3p, hsa-miR-148b-3p, hsa-miR-152-3p, hsa-miR-1587, hsa-miR-1825, hsa-miR-1827, hsa-miR-1910-3p, hsa-miR-2467-3p, hsa-miR-25-3p, hsa-miR-298, hsa-miR-3147, hsa-miR-32-5p, hsa-miR-339-5p, hsa-miR-361-3p, hsa-miR-3612, hsa-miR-3620-5p, hsa-miR-363-3p, hsa-miR-3665, hsa-miR-367-3p, hsa-miR-377-5p, hsa-miR-382-5p,
hsa-miR-3914, hsa-miR-3978, hsa-miR-4257, hsa-miR-4259, hsa-miR-4421, hsa-miR-4533, hsa-miR-4537, hsa-miR-4635, hsa-miR-4649-3p, hsa-miR-4674, hsa-miR-4684-3p, hsa-miR-4684-5p, hsa-miR-4722-5p, hsa-miR-4768-3p, hsa-miR-495-5p, hsa-miR-500a-3p, hsa-miR-5186, hsa-miR-548c-3p, hsa-miR-5699-3p, hsa-miR-593-3p, hsa-miR-6086, hsa-miR-650, hsa-miR-6511a-5p, hsa-miR-657, hsa-miR-6765-5p,
hsa-miR-6808-5p, hsa-miR-6818-3p, hsa-miR-6893-5p, hsa-miR-6895-3p, hsa-miR-7160-5p, hsa-miR-767-5p, hsa-miR-7977, hsa-miR-92a-3p, hsa-miR-92b-3p, hsa-miR-940

microRNA set: B4GALT7
